Organism: Homo sapiens
Source: Blood transcription modules (Li and others, 2014)

Genes (14):
- TFF3 (trefoil factor 3)
- PRTN3 (proteinase 3)
- LTBP2 (latent transforming growth factor beta binding protein 2)
- CFP (complement factor properdin)
- TIMP2 (TIMP metallopeptidase inhibitor 2)
- LAMA2 (laminin subunit alpha 2)
- FLRT2 (fibronectin leucine rich transmembrane protein 2)
- IGFBP7 (insulin like growth factor binding protein 7)
- CRISPLD2 (cysteine rich secretory protein LCCL domain containing 2)
- FCN1 (ficolin 1)
- CRISP3 (cysteine rich secretory protein 3)
- MMP8 (matrix metallopeptidase 8)
- SLPI (secretory leukocyte peptidase inhibitor)
- MMP9 (matrix metallopeptidase 9)

Module: extracellular matrix, complement (M140)
